# Cancer stem cell, Prostate, Prostate Cancer

Organism: Homo sapiens
Source: CellMarker 2.0
Tissue: Prostate
Condition: Prostate Cancer

Marker genes (27):
- ABCG2 (ATP binding cassette subfamily G member 2 (JR blood group)): review (PMID 25940879, 33188876)
- ALCAM (activated leukocyte cell adhesion molecule): reported as CD166; review (PMID 34272152)
- BMI1 (BMI1 proto-oncogene, polycomb ring finger): review (PMID 25940879)
- CD40 (CD40 molecule): review (PMID 33188876)
- CD44 (CD44 molecule (IN blood group)): experiment (PMID 16322242, 32273504); review (PMID 25940879, 27640754, 33188876, 34272152)
- deltaNp63: review (PMID 25940879)
- HES1 (hes family bHLH transcription factor 1): review (PMID 25940879)
- Integrin alpha2beta1: experiment (PMID 16322242); review (PMID 27640754)
- ITGA2 (integrin subunit alpha 2): review (PMID 25940879)
- ITGA6 (integrin subunit alpha 6): reported as CD49f; review (PMID 25940879)
- Jagged-1: review (PMID 25940879)
- KIT (KIT proto-oncogene, receptor tyrosine kinase): reported as CD117; review (PMID 25940879)
- KRT5 (keratin 5): reported as CK5; review (PMID 33188876)
- KRT8 (keratin 8): reported as CK8; review (PMID 33188876)
- LEF1 (lymphoid enhancer binding factor 1): review (PMID 34272152)
- MELTF (melanotransferrin): reported as MFI2; review (PMID 34272152)
- NANOG (Nanog homeobox): review (PMID 25940879)
- Nestin: review (PMID 25940879)
- Patched: review (PMID 25940879)
- POU5F1 (POU class 5 homeobox 1): reported as OCT4; review (PMID 25940879)
- PROCR (protein C receptor): review (PMID 25940879)
- PROM1 (prominin 1): reported as CD133; experiment (PMID 16322242, 32273504); review (PMID 25940879, 27640754, 33188876, 34272152)
- RIPOR2 (RHO family interacting cell polarization regulator 2): reported as FAM65B; review (PMID 34272152)
- Smoothened: review (PMID 25940879)
- SOX2 (SRY-box transcription factor 2): review (PMID 25940879)
- α2β1 Integrin: review (PMID 33188876)
- α2β1hi: experiment (PMID 32273504)

Papers: Prospective identification of tumorigenic prostate cancer stem cells. Cancer research 2005 (PMID 16322242) | Nestin as a marker of cancer stem cells. Cancer science 2015 (PMID 25940879) | CD44: More than a mere stem cell marker. The international journal of biochemistry & cell biology 2016 (PMID 27640754) | Prostate-specific antigen dynamics predict individual responses to intermittent androgen deprivation. Nature communications 2020 (PMID 32273504) | Designing precision medicine panels for drug refractory cancers targeting cancer stemness traits. Biochimica et biophysica acta. Reviews on cancer 2020 (PMID 33188876) | ALCAM/CD166: A pleiotropic mediator of cell adhesion, stemness and cancer progression. Cytokine & growth factor reviews 2021 (PMID 34272152)
